Organism: Homo sapiens
Source: Harmonizome dataset HMDB Metabolites of Enzymes
Set type: metabolite
Association: protein-metabolite associations by manual literature curation
Measurement: association by literature curation

Genes (34):
APOA1 APOA4 APOA5 APOB APOC3 APOE CD36 CEL CES1 CETP CPT1A CPT1B CPT2 DGAT1 DGAT2 LIPA LIPC LIPE LIPF LIPG LPL MGLL MOGAT1 MOGAT2 MOGAT3
MTTP P4HB PLB1 PNLIP PNLIPRP1 PNLIPRP2 PNPLA3 PNPLA4 SLC27A1

Set: TG(22:5(4Z,7Z,10Z,13Z,16Z)/20:5(5Z,8Z,11Z,14Z,17Z)/18:4(6Z,9Z,12Z,15Z))
Link: http://www.hmdb.ca/metabolites/HMDB55119
